DLEU1 (Homo sapiens): relations recorded in MSigDB transcription factor motif sets

DLEU1 has its expression controlled by E2F1; IRF7; PAX8; PCBP1; REPIN1; SP1; TFDP1.